Organism: Homo sapiens
Source: miEAA, miRWalk GO mature

microRNAs (39):
hsa-miR-222-3p, hsa-miR-98-5p, hsa-miR-365a-3p, hsa-miR-23a-3p, hsa-miR-671-5p, hsa-miR-221-3p, hsa-miR-186-5p, hsa-miR-181c-5p, hsa-miR-155-5p, hsa-miR-30a-5p, hsa-miR-24-3p, hsa-miR-375-3p, hsa-miR-10b-5p, hsa-miR-1-3p, hsa-miR-877-3p, hsa-miR-125a-5p, hsa-miR-124-3p, hsa-miR-335-5p, hsa-miR-454-5p, hsa-miR-146b-5p, hsa-miR-27b-3p, hsa-miR-449a, hsa-miR-34a-5p, hsa-miR-129-5p, hsa-miR-215-5p,
hsa-miR-23b-3p, hsa-miR-192-5p, hsa-miR-34c-5p, hsa-miR-326, hsa-miR-296-3p, hsa-miR-144-3p, hsa-miR-524-5p, hsa-let-7b-5p, hsa-miR-34b-3p, hsa-let-7a-5p, hsa-miR-181a-5p, hsa-miR-26a-5p, hsa-miR-92a-3p, hsa-miR-199b-5p

microRNA set: GO0046427 positive regulation of jak stat cascade
